Organism: Saccharomyces cerevisiae S288C
Source: Saccharomyces Genome Database phenotype annotations

Genes whose perturbation gives this phenotype (1):
- FLO11 (Flo11p): null, classical genetics, YM minimal media PMID:32299824

Phenotype: resistance to chemicals: absent (glyphosate)
Parent terms: is a resistance to chemicals: absent
